# GO0002011 morphogenesis of an epithelial sheet

Organism: Mus musculus
Source: miEAA, miRWalk GO mature

microRNAs (10):
mmu-miR-16-5p mmu-miR-1a-3p mmu-miR-34b-5p mmu-miR-223-3p mmu-miR-324-3p mmu-miR-30e-5p mmu-miR-181a-5p mmu-miR-133a-3p mmu-let-7b-5p mmu-miR-124-3p
